Organism: Homo sapiens
Source: ChEA3 tissue library, ovary
Content: genes co-expressed with the factor in samples of this tissue

Co-expressed genes (300):
OR51L1, KIR2DS4, OR2M7, OR6A2, OR11H2, POTEI, RNASE3, ZNF728, OR13F1, CNTN3, BMS1P17, CES5A, RP11-10F11.2, OTOGL, TRBV25-1, OR11H1, PXDNL, CFAP61, FMO9P, OR1S2, PRDM9, SMG1, SMG1P3, IMPG1, ZNF679,
ZNF734P, ZNF735, ANKRD36, KCNU1, NUP210L, TDRD15, CT55, ATP8B4, ZNF479, DYNC2H1, SMR3B, MORF4L1P1, SMG1P1, ZNF733P, MRPS10P1, CATSPERE, ALLC, ITGB1BP2, LIPJ, RP11-360D2.1, OR2L13, BMS1P3, ANKRD36C, DHRS4L1, AC009237.10,
MTCYBP22, LRP1B, ZNF962P, RP11-213G2.3, RP11-439M15.1, LRRC53, HNRNPCL3, ZNF840P, OR4N3P, ZNF705A, OR51M1, FRG2EP, ANKRD31, OR56B4, OR13G1, KIR2DS2, OR6C74, OR4K2, DEFB116, SEMG2, FMO6P, OR2T27, TRIM49C, HTR1E, SMG1P2,
LINC03052, RP11-163O19.16, CNOT6L, RETNLB, OR2L2, CHIA, SLC9C2, RP11-79C23.1, ENAM, GPX5, OR1D5, RP1-321E8.4, IZUMO3, OR6N2, ZPBP, RP11-119D9.4, OR6Y1, NF1P7, OR1S1, OR2L5, OR2L3, KIR2DL2, CH17-262O2.2, OR4K15, RGPD6,
OR14I1, RP11-216M21.8, OR52B1P, CIMIP6, DEFB119, MEPE, RP11-341D18.2, SPAG11A, DHX40P1, BTG4, IL9, PCF11, HFM1, KIR2DP1, RP11-56P9.11, RP11-632K20.2, OR10J2P, DNASE2B, SPATA22, ZNF658B, OR56B1, TRIM49B, ZNF658, BMS1P11, DEFB108B,
AC108938.3, TRIM43B, DNAH6, OR56A5, ZNF285CP, RP11-166N6.1, OR2M4, PGLYRP3, KIR3DL2, UNC5D, OR5AR1, RP11-213G2.1, OR7E145P, GJA10, TRIM51CP, SPINK14, NF1P10, DEFB104A, OR2J2, CTD-3187F8.12, DGAT2L6, CXorf51B, AC125634.1, OR1L1, CH17-132F21.4,
ACCSL, BMS1P7, OR51H1, RP11-114H24.2, OR2M2, FSHB, ANKRD30BP1, ZNF705CP, DEFB107A, OR2T1, RGS22, DEFB104B, AC004980.8, ECPAS, RP11-51L5.5, CTD-2299I21.1, DEFB110, GHRHR, CFAP141, OR51F2, OR56B2, OR6K2, BPIFC, TCP11X1, OR10H4,
RHAG, OR10D4P, SPDYE7P, TENT5D, OR52I2, OR6P1, MYCBP2, SPATA16, OR4B1, KIR2DS3, CABS1, OR4X2, TRIM77BP, HNRNPCL1, OR1L8, ATP13A4, PRAMEF22, WEE2, POTEB, CTD-2114J12.1, ST13P12, DEFB108E, LCE6A, OR2AK2, PRAMEF33,
MTND5P8, OR10Z1, SPO11, GRXCR2, TTC23L, OR52A5, INTS4P2, CTD-2132H18.5, PSG8, KIR3DP1, GABRR3, KLF12, KIR3DL3, PRAMEF15, DEFB107B, TCP11X3P, OR6C75, PRAMEF31P, TRIM64C, GPR139, ENTHD1, OR6B1, OR51K1P, RP11-585F1.6, SLC26A5,
ZNF705B, RP1-321E8.5, LRGUK, DDX4, GOT1L1, KRTAP21-1, LRRC72, AP000445.2, SLCO6A1, OR1C1, SMR3A, DEFT1P2, CTC-471J1.10, TRIM53CP, TRIM51EP, OR4K11P, TRIM51G, SPANXN4, OR5B2, GOLGA8DP, ZNF705EP, WDR64, TMPRSS11F, RSPO2, IL36B,
AC006548.19, SLC26A3, TCP11X2, TPTE2P3, BMS1P9, OR5H15, C1orf105, TOX4P1, AC079395.1, ADAD1, LALBA, OR7E37P, SLC22A24, AC138645.1, WDR49, CCDC63, CPO, OR10J3, PTPN20CP, OR10A7, PRAMEF25, OR4G2P, RP11-1396O13.14, RP11-597K23.1, PZP2P,
OR51G1, CCDC196, SPATA31A3, CR1L, RP11-368J21.3, OR52E2, CCDC179, ATAD2B, OR5BS1, OR4H12P, OR6M1, OR1Q1, OR5D18, OR2J3, UBTFL5, SLC25A31, PRAMEF10, OR51A7, PDS5B, PSKH2, NPIPB1P, ANKAR, TARDBPP2, SPAG17, OR4K8P

Transcription factor: ZNF727 (zinc finger protein 727)
